Gene set: cellular response to decreased oxygen levels
Species: Homo sapiens
Database: Harmonizome dataset GO Biological Process Annotations 2025
Description: Any process that results in a change in state or activity of a cell (in terms of movement, secretion, enzyme production, gene expression, etc.) as a result of a stimulus reflecting a decline in the level of oxygen. (Gene Ontology, GO_0036294)
Link: http://amigo.geneontology.org/amigo/term/GO:0036294
Set type: biological process
Association: gene-biological process associations from curated gene annotations
Measurement: association by literature curation

Genes (79):
- MYC (MYC proto-oncogene, bHLH transcription factor)
- BNIP3L (BCL2 interacting protein 3 like)
- MT3 (metallothionein 3)
- MDM4 (MDM4 regulator of p53)
- AK4 (adenylate kinase 4)
- UBQLN1 (ubiquilin 1)
- P4HB (prolyl 4-hydroxylase subunit beta)
- MLST8 (MTOR associated protein MLST8)
- TBL2 (transducin beta like 2)
- MGARP (mitochondria localized glutamic acid rich protein)
- CPEB1 (cytoplasmic polyadenylation element binding protein 1)
- BMP7 (bone morphogenetic protein 7)
- LMNA (lamin A/C)
- HIF3A (hypoxia inducible factor 3 subunit alpha)
- FABP1 (fatty acid binding protein 1)
- VEGFA (vascular endothelial growth factor A)
- NOP53 (NOP53 ribosome biogenesis factor)
- PMAIP1 (phorbol-12-myristate-13-acetate-induced protein 1)
- SCN2A (sodium voltage-gated channel alpha subunit 2)
- NGB (neuroglobin)
- MINDY4 (MINDY lysine 48 deubiquitinase 4)
- HYOU1 (hypoxia up-regulated 1)
- KCND2 (potassium voltage-gated channel subfamily D member 2)
- CPEB2 (cytoplasmic polyadenylation element binding protein 2)
- RORA (RAR related orphan receptor A)
- OPRD1 (opioid receptor delta 1)
- AQP3 (aquaporin 3 (Gill blood group))
- RTN4 (reticulon 4)
- EPAS1 (endothelial PAS domain protein 1)
- EGLN3 (egl-9 family hypoxia inducible factor 3)
- TIGAR (TP53 induced glycolysis regulatory phosphatase)
- NDRG1 (N-myc downstream regulated 1)
- SIRT2 (sirtuin 2)
- PICK1 (protein interacting with PRKCA 1)
- PTGS2 (prostaglandin-endoperoxide synthase 2)
- SUV39H2 (SUV39H2 histone lysine methyltransferase)
- NKX3-1 (NK3 homeobox 1)
- TERT (telomerase reverse transcriptase)
- MDM2 (MDM2 proto-oncogene)
- EGLN1 (egl-9 family hypoxia inducible factor 1)
- HILPDA (hypoxia inducible lipid droplet associated)
- PINK1 (PTEN induced kinase 1)
- TP53 (tumor protein p53)
- BBC3 (BCL2 binding component 3)
- RPTOR (regulatory associated protein of MTOR complex 1)
- ANGPT4 (angiopoietin 4)
- FMN2 (formin 2)
- SIRT1 (sirtuin 1)
- NDNF (neuron derived neurotrophic factor)
- PGK1 (phosphoglycerate kinase 1)
- NPEPPS (aminopeptidase puromycin sensitive)
- HIPK2 (homeodomain interacting protein kinase 2)
- NOTCH1 (notch receptor 1)
- TGFB1 (transforming growth factor beta 1)
- ZFP36L1 (ZFP36 like 1 zinc finger CCCH-type)
- BNIP3 (BCL2 interacting protein 3)
- ADAM8 (ADAM metallopeptidase domain 8)
- CPEB4 (cytoplasmic polyadenylation element binding protein 4)
- PDZD2 (PDZ domain containing 2)
- EGLN2 (egl-9 family hypoxia inducible factor 2)
- PPARG (peroxisome proliferator activated receptor gamma)
- TWIST1 (twist family bHLH transcription factor 1)
- SUV39H1 (SUV39H1 histone lysine methyltransferase)
- SLC8A3 (solute carrier family 8 member A3)
- NFE2L2 (NFE2 like bZIP transcription factor 2)
- BAD (BCL2 associated agonist of cell death)
- HP1BP3 (heterochromatin protein 1 binding protein 3)
- GATA6 (GATA binding protein 6)
- CITED2 (Cbp/p300 interacting transactivator with ED-rich tail 2)
- PTGIS (prostaglandin I2 synthase)
- SFRP1 (secreted frizzled related protein 1)
- ADO (2-aminoethanethiol dioxygenase)
- RGCC (regulator of cell cycle)
- ACAA2 (acetyl-CoA acyltransferase 2)
- TSC1 (TSC complex subunit 1)
- FAM162A (family with sequence similarity 162 member A)
- HIF1A (hypoxia inducible factor 1 subunit alpha)
- VHL (von Hippel-Lindau tumor suppressor)
- MTOR (mechanistic target of rapamycin kinase)
